Transcription factor: TFAP4 (transcription factor AP-4) (part 4 of 7)
Species: Homo sapiens
Database: UniBind robust binding sites
Method: ChIP-seq peaks with a well-placed motif match, within 1000 bases of a transcription start site; from most of the collection's experiments

Genes with a site, most supported first, continued:
COP1, ENSG00000236021, BRINP2, AL136114.1, CRYZL2P-SEC16B, TEX35, LOC101928866, RALGPS2, ENSG00000273062, FAM20B, SOAT1, AXDND1, TDRD5, AL390718.1, QSOX1, LHX4, KIAA1614, KIAA1614-AS1, STX6, CACNA1E, RGS16, LAMC1, NCF2, ARPC5, ENSG00000289581,
COLGALT2, ENSG00000285847, ENSG00000286378, NIBAN1, SWT1, TRMT1L, IVNS1ABP, ENSG00000273004, PTGS2, ENSG00000273129, RGS21, AL136987.1, RGS2, B3GALT2, AL353072.2, ZBTB41, ENSG00000290127, C1orf53, LHX9, LOC124904478, AC104461.1, DDX59-AS1, CAMSAP2, INAVA, KIF21B,
PHLDA3, CSRP1-AS1, IPO9, IPO9-AS1, RNPEP, AL691482.3, PTPN7, PPP1R12B, ACTG1P25, ENSG00000291234, RABIF, ADIPOR1, CYB5R1, ENSG00000231547, ADORA1, ENSG00000234775, ENSG00000288925, BTG2, BTG2-DT, ZC3H11A, ZBED6, SOX13, AL592146.2, ETNK2, REN,
GOLT1A, ENSG00000226330, MDM4, ENSG00000236779, LRRN2, NFASC, AC096675.1, ENSG00000225063, CDK18, SLC45A3, NUCKS1, RAB29, AC119673.1, SLC41A1, ENSG00000286619, AVPR1B, AVPR1B-DT, RASSF5, DYRK3, DYRK3-AS1, IL10, ENSG00000237074, CR2, CD46, CD34,
PLXNA2, TRAF3IP3, UTP25, SERTAD4, RNU5A-8P, KCNH1, ENSG00000234233, RCOR3, TRAF5, LINC00467, ENSG00000287033, SLC30A1, ENSG00000288738, NEK2, NEK2-DT, PPP2R5A, ATF3, BATF3, VASH2, ANGEL2, SMYD2, CENPF, KCNK2, ESRRG, GPATCH2,
SPATA17, RRP15, TGFB2, ENSG00000232480, LYPLAL1, LYPLAL1-DT, SLC30A10, IARS2, ENSG00000231529, MARK1, C1orf115, MTARC2, LINC02257, BROX, AIDA, FAM177B, LOC105372984, DISP1, TLR5, LOC124904522, SUSD4, CCDC185, TP53BP2, ENSG00000288999, SEPTIN7P13,
ENSG00000291068, FBXO28, DEGS1, LOC101927143, CNIH3, CNIH3-AS2, DNAH14, LBR, ENSG00000289962, ENAH, ENSG00000289602, AL591895.1, LEFTY1, PYCR2, ENSG00000255835, AL117348.1, ACBD3, MIXL1, ENSG00000275406, STUM, LOC124904530, PSEN2, ENSG00000288674, COQ8A, CDC42BPA,
JMJD4, IBA57, OBSCN-AS1, LOC101927401, H2AC25, H2BC26, RNF187, ENSG00000279306, RHOU, ENSG00000230331, ENSG00000290037, URB2, TAF5L, PGBD5, LOC124904544, COG2, AGT, CAPN9, C1orf198, ENSG00000223393, FAM89A, GNPAT, FSAF1, SPRTN, EXOC8,
EGLN1, TSNAX, TSNAX-DT, TSNAX-DISC1, ENSG00000287856, SIPA1L2, NTPCR, PCNX2, ENSG00000251508, MAP3K21, RPS15P2, AL355472.2, AL161640.1, LINC01348, TOMM20, LYST, ENSG00000235371, GPR137B, ERO1B, EDARADD, LGALS8, LGALS8-AS1, HEATR1, ACTN2, RPL35P1,
AL359259.1, RYR2, AC093426.2, LOC105373223, RGS7, LOC124904601, FH, OPN3, CHML, AL133390.1, MAP1LC3C, SDCCAG8, AKT3, ADSS2, CATSPERE, DESI2, COX20, BX323046.2, HNRNPU, BX323046.1, DRC8, ENSG00000272195, SMYD3, ENSG00000235021, ENSG00000227953,
ZNF695, FGFR3P6, RNA5SP82, LOC105373273, GCSAML, AL390860.1, OR14A16, TRIM58, ENSG00000226191, ENSG00000289367, PGBD2, ZMYND11, DIP2C-AS1, ADARB2-AS1, ADARB2, AL731533.1, PFKP, PITRM1, AL139280.2, KLF6, ENSG00000288755, AKR1E2, AKR1C4, ENSG00000291045, TUBAL3,
LOC105376380, ASB13, PFKFB3, MIR3155A, MIR3155B, ENSG00000289934, LOC105376387, GATA3, AC044784.1, SFTA1P, CELF2, USP6NL-AS1, ENSG00000289920, SEC61A2, MCM10, PHYH, SEPHS1, ENSG00000289585, AL355870.1, BEND7, ENSG00000227175, ENSG00000229751, ACBD7, RPP38, RPP38-DT,
NMT2, FAM171A1, ITGA8, RSU1, LOC105376435, TRDMT1, CACNB2, ENSG00000240291, ARL5B, PLXDC2, LOC124902388, ENSG00000238246, EIF4BP2, NEBL, ENSG00000231920, AL358780.1, MLLT10, ENSG00000279631, AL513128.3, PIP4K2A, RNA5SP304, PTF1A, OTUD1, AL512603.2, ENSG00000277563,
ENSG00000289188, MYO3A, APBB1IP, PDSS1, SELENOOLP, ENSG00000279212, HSPA8P3, ANKRD26, AL160291.1, LRRC37A6P, MKX, AL355501.1, WAC, ENSG00000254635, BAMBI, ENSG00000232624, ENSG00000271220, JCAD, MTPAP, RN7SL241P, AL590068.1, LOC105376479, AL359532.1, AL359546.1, LOC124906892,
ENSG00000286694, ENSG00000234811, ENSG00000217094, EPC1, ENSG00000233825, CCDC7, ENSG00000286409, ENSG00000228816, NRP1, ENSG00000288987, PARD3, ENSG00000226386, ENSG00000283000, CUL2, CREM, AL392046.1, RNU6-1167P, CCNY, ENSG00000271335, ENSG00000287528, PCAT5, ZNF33A, ENSG00000290535, SEPTIN7P9, ZNF37BP,
RET, FXYD4, HNRNPF, ENSG00000230555, ZNF239, AL137026.3, TMEM72, RASSF4, TMEM72-AS1, AL353801.3, ALOX5, WASHC2C, ENSG00000290460, BMS1P1, ZNF488, ENSG00000254929, AC245041.2, MAPK8, ARHGAP22, WDFY4, VSTM4, DRGX, OGDHL, ASAH2B, AL589794.2,
PRKG1, CSTF2T, DKK1, PRKG1-AS1, PCDH15, UBE2D1, BICC1, PHYHIPL, FAM13C, AC026391.1, SLC16A9, ANK3, ENSG00000254271, RHOBTB1, LINC00845, CABCOCO1, ZNF365, ENSG00000285837, LOC283045, LOC124902439, LOC105378333, LRRTM3, ENSG00000289325, DNAJC12, MYPN,
ATOH7, RUFY2, STOX1, KIFBP, SUPV3L1, TACR2, NEUROG3, LOC101929021, ENSG00000235645, AIFM2, PPA1, EIF4EBP2, NODAL, ADAMTS14, LINC02622, UNC5B, UNC5B-AS1, C10orf105, ENSG00000289592, SPOCK2, DDIT4, DDIT4-AS1, MCU, MRPS16, ENSG00000227540,
CFAP70, PPP3CB, PPP3CB-AS1, AC073389.1, SEC24C, LOC124902453, POFUT4, ENSG00000279689, NDST2, ENSG00000272916, CAMK2G, PLAU, AC063962.1, COMTD1, ENSG00000272692, AC010997.5, ENSG00000225652, DLG5, ENSG00000233871, ZMIZ1-AS1, PPIF, ENSG00000224886, NUTM2B-AS1, NUTM2E, LOC642361,
TMEM254, ENSG00000230091, PLAC9, ANXA11, MAT1A, PRXL2A, NRG3, AL096706.1, GRID1, AL844892.2, WAPL, WAPL-DT, ADIRF, ENSG00000271880, ENSG00000272734, AL136982.7, SHLD2, AL157893.2, NUTM2A-AS1, LINC00863, AL138767.1, PAPSS2, ATAD1, CFL1P1, ACTA2-AS1,
FAS, CH25H, IFIT5, PANK1, HTR7, ANKRD1, PPP1R3C, TNKS2, TNKS2-DT, HHEX, EXOC6, CYP26A1, AL358613.2, ENSG00000232805, RPL17P34, MYOF, FFAR4, PLCE1, ENSG00000234724, HELLS, CYP2C8, PAWRP1, PDLIM1, TCTN3, CC2D2B,
CCNJ, ZNF518A, AC021037.1, BLNK, AL136181.1, OPALIN, TM9SF3, LCOR, LOC112268065, ENSG00000231398, ARHGAP19, ARHGAP19-SLIT1, FRAT2, ENSG00000225850, PGAM1, ZDHHC16, EXOSC1, MMS19, UBTD1, PI4K2A, MARVELD1, ZFYVE27, R3HCC1L, PYROXD2, ENTPD7,
AL133353.1, COX15, CUTC, ENSG00000285932, DNMBP-AS1, ERLIN1, CHUK, ENSG00000227492, SCD, ENSG00000231188, SEC31B, NDUFB8, ENSG00000255339, SEMA4G, MRPL43, TWNK, PDZD7, KAZALD1, KAZALD1-DT, ENSG00000288844, LBX1, AL133387.1, POLL, DPCD, FBXW4,
AC010789.2, NPM3, OGA, KCNIP2-AS1, HPS6, ELOVL3, NFKB2, C10orf95, CYP17A1, BORCS7, ENSG00000270316, AL358790.1, PCGF6, TAF5, CALHM3, NEURL1, AL121929.1, SH3PXD2A, STN1, SLK, ENSG00000289744, LOC102724351, COL17A1, SFR1, CFAP43,
GSTO1, MIR4482, ITPRIP, CFAP58, CFAP58-DT, LINC02620, MXI1, LOC105378482, DUSP5, PDCD4, ENSG00000203497, ADRA2A, MIR6715A, MIR6715B, AL157786.1, TCF7L2, ENSG00000234393, PLEKHS1, ADRB1, RNU6-709P, ENSG00000273904, TDRD1, AFAP1L2, LOC101927692, ATRNL1,
VAX1, PDZD8, FAM204A, LINC00867, EIF3A, ENSG00000289126, DENND10, PRDX3, GRK5, RGS10, INPP5F, MCMBP, SEC23IP, ENSG00000227307, NSMCE4A, AC063960.2, HTRA1, ENSG00000285955, ENSG00000286114, FAM24B, C10orf88B, IKZF5, ACADSB, ENSG00000288757, AL445237.1,
LHPP, FAM53B, EEF1AKMT2, ENSG00000258539, AL731577.2, ENSG00000289280, AL731577.1, TEX36, LOC283038, BCCIP, UROS, FANK1, ENSG00000287326, GLRX3, LOC124900609, PPP2R2D, BNIP3, JAKMIP3, PWWP2B, INPP5A, ENSG00000224758, KNDC1, UTF1, CALY, ECHS1,
PAOX, CYP2E1, BET1L, SIRT3, PSMD13, NLRP6, PGGHG, IFITM5, ENSG00000288681, B4GALNT4, ANO9, PTDSS2, RNH1, LOC124906938, LRRC56, RASSF7, LMNTD2, MIR210, MIR210HG, PHRF1, IRF7, CDHR5, TMEM80, GATD1, GATD1-DT,
CEND1, PIDD1, RPLP2, CRACR2B, CD151, POLR2L, TSPAN4, AP2A2, MUC5B, ENSG00000287935, ENSG00000285985, BRSK2, MOB2, DUSP8, KRTAP5-AS1, IFITM10, MIR483, KCNQ1, TRPM5, KCNQ1OT1, KCNQ1-AS1, CDKN1C, PHLDA2, AC131971.1, NAP1L4,
CARS1, AC108448.3, MRGPRG-AS1, AC109309.1, ZNF195, TSSC2, AC127526.5, LOC101927708, NUP98, PGAP2, RPS29P20, RRM1, OR55B1P, OR52K1, ENSG00000231070, TRIM6, TRIM6-TRIM34, CAVIN3, LOC101927825, LOC124902623, ARFIP2, TIMM10B, ENSG00000283977, LOC644169, DNHD1,
OR2AG2, ZNF214, NLRP14, SYT9, OLFML1, SYT9-AS1, CYB5R2, LMO1, TMEM9B, ENSG00000254860, MIR5691, AC079296.2, SCUBE2, SWAP70, LOC101928008, SBF2, ENSG00000254554, RNF141, IRAG1-AS1, EIF4G2, LOC101928053, GALNT18, TEAD1, RASSF10, ENSG00000254670,
BMAL1, ENSG00000290083, ENSG00000255401, LINC02683, PDE3B, ENSG00000253072, NCR3LG1, AC124798.2, KCNJ11, ABCC8, ENSG00000287898, KCNC1, TPH1, SAA3P, LDHA, TSG101, ENSG00000289499, SPTY2D1, TMEM86A, ZDHHC13, HTATIP2, PRMT3, ENSG00000171714, FANCF, SVIP,
AC006299.1, MUC15, BBOX1, CCDC34, LGR4, LGR4-AS1, BDNF, ENSG00000271332, AC110058.1, ENSG00000255288, PAX6, ENSG00000281880, ENSG00000285283, RCN1, PRRG4, DEPDC7, C11orf91, CD59, ENSG00000284969, LINC02722, LMO2, ENSG00000254708, CAT, ENSG00000255427, EHF,
PDHX, APIP, ENSG00000215380, COMMD9, HSD17B12, EXT2, TSPAN18-AS1, TP53I11, CHST1, AC044839.2, PEX16, AC116021.1, ENSG00000255007, DGKZ, MDK, AMBRA1, ARFGAP2, PACSIN3, FNBP4, NUP160, PTPRJ, ENSG00000254547, CNOT12, AP000781.1, SSRP1,
PRG2, AP002893.1, SLC43A1, UBE2L6, YPEL4, CTNND1, RNU6-899P, ZFP91, ENSG00000255073, DTX4, LOC102723575, PATL1, OR10V2P, AP000640.1, MS4A7, MS4A14, MS4A10, CCDC86, AP000777.2, ZP1, TMEM132A, ENSG00000256196, VPS37C, TMEM216, CPSF7,
SDHAF2, ENSG00000256591, SAXO4, LOC105369329, SYT7, LOC101927495, DAGLA, MYRF, MYRF-AS1, TMEM258, FEN1, MIR611, RAB3IL1, BEST1, FTH1, ENSG00000279491, RPS2P37, SCGB1D2, AP003064.1, AP003064.2, AHNAK, MTA2, LBHD1, UQCC3, BSCL2,
HNRNPUL2, HNRNPUL2-BSCL2, ZBTB3, TMEM179B, AP001160.3, TMEM223, MIR6514, WDR74, SLC3A2, SNHG1, SNORD25, SNORD27, SNORD26, CHRM1, PTTG1P2, LGALS12, PLAAT4, PLAAT3, ATL3, RTN3, ZFTA, SPINDOC, RNU6-1306P, AP006333.2, STIP1,
ENSG00000288852, ENSG00000289486, FERMT3, VEGFB, AP001453.1, PPP1R14B, PPP1R14B-AS1, CATSPERZ, PRDX5, TRMT112, CCDC88B, RPS6KA4, LINC02724, AP005273.2, AP005273.1, SLC22A11, SF1, ENSG00000269038, MEN1, CDC42BPG, MIR192, MIR194-2, ATG2A, SAC3D1, NAALADL1,
TM7SF2, AP003068.1, ZNHIT2, AP003068.3, ENSG00000278952, MRPL49, FAU, CAPN1, CAPN1-AS1, SLC22A20P, LOC105369344, DPF2, TIGD3, ENSG00000289231, AP000944.1, NEAT1, ENSG00000278144, ENSG00000290057, ENSG00000290061, TALAM1, ENSG00000279093, EHBP1L1, ENSG00000289339, KCNK7, PCNX3,
SIPA1, AP5B1, SNX32, MUS81, CFL1, PACS1, KLC2, LOC124902694, ENSG00000254855, RAB1B, ENSG00000254762, YIF1A, AP001107.3, BRMS1, B4GAT1, B4GAT1-DT, SLC29A2, AP001107.5, NPAS4, PELI3, CCS, CCDC87, RBM4B, ENSG00000213409, ENSG00000179038,
ANKRD13D, SSH3, CLCF1, ENSG00000256514, AP003419.3, PPP1CA, CARNS1, AIP, PITPNM1, CDK2AP2, ENSG00000289343, GSTP1, NDUFV1, NDUFV1-DT, ENSG00000231793, NUDT8, TBX10, NDUFS8, GLTC1, ENSG00000289908, AP002807.1, LRP5, GAL, CPT1A, IGHMBP2,
MRPL21, MRGPRF, TPCN2, ENSG00000260877, ENSG00000259854, LINC02953, LTO1, AP000879.2, SHANK2-AS1, SHANK2, ALG1L9P, MIR3165, NUMA1, LRRC51, LRTOMT, FOLR1, LOC105369376, PDE2A, STARD10, FCHSD2, AP002761.2, ENSG00000289625, P2RY2, LOC124902709, ENSG00000256347,
RELT, MRPL48, ENSG00000256098, P4HA3, P4HA3-AS1, PGM2L1, AP001372.1, AP001085.1, MIR548AL, KCNE3, RNF169, ENSG00000255136, TPBGL, KLHL35, SERPINH1, DGAT2, DGAT2-DT, WNT11, ENSG00000254755, LINC02757, LRRC32, ACER3, PAK1, AP003680.1, ENSG00000255115,
LOC124902723, GAB2, TENM4, PRCP, DDIAS, ENSG00000269939, ANKRD42, ANKRD42-DT, TMEM126B, CREBZF, AP003128.1, EED, ENSG00000288809, AP003059.2, PRSS23, FZD4, FZD4-DT, TMEM135, SLC36A4, SMCO4, TAF1D, BKGD, ENSG00000284057, VSTM5, PANX1,
ENSG00000288789, KDM4D, ENDOD1, ENSG00000245552, MTMR2, MAML2, RNA5SP347, ARHGAP42, ARHGAP42-AS1, YAP1, BIRC2, ENSG00000288833, LOC102723838, WTAPP1, ENSG00000256035, DYNC2H1, PDGFD, ENSG00000254569, CASP5, CARD18, MSANTD4, CWF19L2, RAB39A, CUL5, AP003307.1,
ACAT1, AP002433.1, NPAT, ATM, DDX10, ZC3H12C, AP003973.2, POU2AF3, BTG4, HOATZ, ALG9, DIXDC1, PIH1D2, NKAPD1, IL18, BCO2, PTS, LINC02762, TTC12, TTC12-DT, DRD2, AP003170.3, HTR3B, RBM7, C11orf71,
ENSG00000255663, BUD13, BUD13-DT, SIDT2, BACE1, CEP164, AP000892.1, LOC105369515, DSCAML1, FXYD2, FXYD6, FXYD6-FXYD2, IL10RA, TMPRSS4, SCN4B, JAML, ATP5MG, AP001267.1, ENSG00000285827, KMT2A, TMEM25, TTC36-AS1, PHLDB1, AP000941.1, TREH,
UPK2, CENATAC, ENSG00000255121, RPS25, TRAPPC4, ENSG00000283704, HYOU1, H2AX, NLRX1, CBL, RNF26, ENSG00000254590, ENSG00000289553, OAF, POU2F3, GRIK4, ENSG00000289391, ENSG00000271022, UBASH3B, AP002762.3, CRTAM, HSPA8, SNORD14C, CLMP, SCN3B,
ZNF202, ENSG00000290080, ENSG00000255045, ESAM-AS1, MSANTD2, MSANTD2-AS1, CCDC15, CCDC15-DT, TMEM218, ENSG00000289631, PKNOX2, PKNOX2-DT, ENSG00000149557, LOC403312, EI24, STT3A, CHEK1, ENSG00000288907, RNU2-35P, DDX25, PUS3, CDON, RNU4-86P, DCPS, TIRAP-AS1,
ST3GAL4, ENSG00000257271, LINC02098, ENSG00000289398, ETS1, MIR6090, ENSG00000255369, KCNJ5-AS1, BARX2, TMEM45B, ENSG00000289223, NFRKB, ZBTB44-DT, ZBTB44, ADAMTS8, ADAMTS15, IGSF9B, LINC02730, AP000911.1, JAM3, VPS26B, NCAPD3, AP001999.3, ENSG00000285735, LINC02684,
IQSEC3, LOC105369595, NINJ2, NINJ2-AS1, WNT5B, MIR3649, ENSG00000271500, LINC00940, ENSG00000255669, ITFG2, ITFG2-AS1, ENSG00000258325, FOXM1, RHNO1, TULP3, TEAD4, AC005908.2, PRMT8, THCAT155, ENSG00000283138, ENSG00000289105, NTF3, ANO2, PLEKHG6, TNFRSF1A,
GAPDH, ENSG00000255966, AC006064.1, CHD4, ENSG00000285238, ACRBP, ING4, AC125494.1, ZNF384, ENSG00000289303, PTMS, CD4, GPR162, ENO2, MIR141, MIR200C, C1S, C1RL, C1RL-AS1, RPS20P29, RPS20P28, FOXJ2, LINC02449, FAM86FP, AC092745.5,
AC092745.4, A2M, ENSG00000256720, LOC105369728, ENSG00000291107, CLEC2A, KLRD1, KLRC2, ENSG00000255641, STYK1, SMIM10L1, AC134349.1, ENSG00000255790, LINC01252, RNU7-60P, ETV6, BCL2L14, BORCS5, LOH12CR2, CDKN1B, APOLD1, DDX47, HEBP1, HTR7P1, AC023790.2,
EMP1, AC022276.1, LOC105369668, RN7SKP134, PLBD1, PLBD1-AS1, GUCY2C, WBP11, C12orf60, ART4, ARHGDIB, PTPRO, MGST1, ENSG00000256879, PYROXD1, CMAS, ENSG00000256353, SOX5, BCAT1, ENSG00000255921, ENSG00000279173, RASSF8, RASSF8-AS1, AC022509.3, ITPR2,
STK38L, BMAL2, REP15, KLHL42, MANSC4, PTHLH, AC022364.1, FAR2, TMTC1, IPO8, AC012673.1, PPIAP44, DDX11, DDX11-AS1, SINHCAF, FLJ13224, ENSG00000242314, DNM1L, SYT10, ALG10, ALG10B, LINC02406, ABCD2, SLC2A13, LRRK2,
LINC01779, AC006197.2, PRICKLE1, TWF1, NELL2, DBX2, ENSG00000257319, ARID2, ENSG00000289229, SLC38A1, SLC38A2-AS1, SLC38A4-AS1, SLC38A4, PCED1B, ENSG00000257906, RPAP3, ENSG00000257433, AC004241.4, HDAC7, AC121338.1, AC121338.2, COL2A1, SENP1, OR11M1P, KANSL2,
ADCY6, ADCY6-DT, CACNB3, FKBP11, ARF3, ENSG00000272822, WNT1, AC011603.3, DDN, DDN-AS1, DNAJC22, SPATS2, MCRS1, FMNL3, AQP6, RACGAP1, SMARCD1, COX14, AC074032.1, ENSG00000257531, LETMD1, SLC4A8, GALNT6, AC068987.1, AC068987.2,
TMDD1, ACVRL1, NR4A1AS, ATG101, ENSG00000257830, ENSG00000258120, KRT4, KRT79, ENSG00000257389, ENSG00000241146, EIF4B, TNS2, IGFBP6, ITGB7, RARG, PFDN5, ENSG00000288663, PRR13, ENSG00000257379, PCBP2, MAP3K12, HOXC12, HOXC10, ENSG00000251151, ENSG00000273049,
SMUG1, ENSG00000289154, MIR148B, ZNF385A, AC079313.2, GTSF1, NCKAP1L, PSMB3P1, BLOC1S1, ENSG00000258311, RDH5, GDF11, AC073487.1, MMP19, ENSG00000237493, SUOX, PA2G4, ZC3H10, MYL6, MYL6B-AS1, AC073896.4, ANKRD52, CS, ENSG00000257303, AC073896.3,
GLS2, ENSG00000285528, PTGES3, ENSG00000278400, RDH16, NAB2, LRP1-AS, MIR1228, R3HDM2, R3HDM2-DT, ARHGEF25, B4GALNT1, AGAP2-AS1, TSFM, ENSG00000257953, CTDSP2, LINC03235, GIHCG, ATP23, LRIG3, LRIG3-DT, SLC16A7, USP15, MIR6125, MON2,
MIRLET7IHG, AC048341.2, AVPR1A, DPY19L2, XPOT, TBK1, AC135279.4, RASSF3, ENSG00000255866, LINC02454, ENSG00000225422, GRIP1, NTAN1P3, LINC02420, LINC02408, ENSG00000251301, RAP1B, ENSG00000289173, NUP107, LOC100507250, CPM, AC020656.2, BEST3, RAB3IP, RAB3IP-DT,
CNOT2, PRANCR, KCNMB4, PTPRB, AC025575.2, AC090116.1, ZFC3H1, THAP2, ENSG00000257287, LINC02882, ATXN7L3B, AC025257.1, CAPS2, GLIPR1L2, ENSG00000258077, PHLDA1, ENSG00000257839, OSBPL8, ENSG00000257526, ZDHHC17, AC128707.1, SYT1, ENSG00000257191, ENSG00000257894, PPP1R12A,
PPP1R12A-AS1, PPFIA2, SLC6A15, ALX1, RASSF9, NTS, ENSG00000257897, ENSG00000242850, ENSG00000258128, RLIG1, LOC105369887, DUSP6, AC010201.3, AC010201.2, ENSG00000279939, AC009522.1, ENSG00000258290, ENSG00000245904, PLEKHG7, EEA1, NUDT4, UBE2N, MRPL42, SOCS2, SOCS2-AS1,
AC073655.1, MIR7844, ENSG00000257847, TMCC3, NDUFA12, LOC100287148, VEZT, FGD6, ENSG00000289510, PGAM1P5, NTN4, LINC02410, SNRPF, SNRPF-DT, AMDHD1, CCDC38, LTA4H, ELK3, CDK17, RN7SKP11, AC007656.2, RMST, PAFAH1B2P2, ANKS1B, AC078916.1,
BLTP3B, ENSG00000257489, GOLGA2P5, NR1H4, GAS2L3, ANO4, SLC5A8, UTP20, CHPT1, GNPTAB, WASHC3, AC079907.1, NUP37, PARPBP, ASCL1, C12orf42, ENSG00000257994, UQCC6, TDG, ENSG00000288744, NOPCHAP1, WASHC4, C12orf75, ENSG00000290003, RFX4,
TMEM263, TMEM263-DT, MTERF2, CRY1, AC078929.1, ENSG00000257951, ENSG00000258072, CMKLR1, FICD, LINC01498, SART3, ENSG00000257221, SELPLG, UNG, AC007637.1, FOXN4, GLTP, AC007834.1, GIT2, ANKRD13A, ENSG00000280426, ENSG00000286220, ENSG00000290863, IFT81, PPP1CC,
ENSG00000279925, RNA5SP373, SH2B3, ALDH2, MAPKAPK5, MAPKAPK5-AS1, ENSG00000292259, TMEM116, AC073575.2, NAA25, HECTD4, PTPN11, OAS3, RASAL1, DDX54, RITA1, DRC10, TPCN1, PLBD2, AC009731.1, ENSG00000257407, ENSG00000257683, MED13L, AC079384.1, LINC00173,
AC125603.3, RNFT2, ENSG00000290033, HRK, FBXW8, FBXO21, RFC5, PEBP1, TAOK3, LOC105370024, HSPB8, PRKAB1, PRKAB1-AS1, RAB35, RAB35-AS1, GCN1, RPLP0, PXN-AS1, RPS20P31, PXN, RNU4-2, COX6A1, ENSG00000111780, RNF10, LOC128071547,
POP5, AC069234.2, HNF1A, HNF1A-AS1, P2RX4, RNF34, ENSG00000256742, RNU7-170P, CFAP251, LINC02985, LRRC43, ZCCHC8, AC127002.2, RSRC2, KNTC1, DENR, CCDC62, HIP1R, ARL6IP4, PITPNM2, MPHOSPH9, MTRFR, CDK2AP1, SBNO1-AS1, SBNO1,
MIR8072, AC145423.3, RILPL1, RPL27P12, CCDC92, ZNF664, AC068790.6, ENSG00000274874, DHX37, TMEM132B, LINC00939, LINC02826, ENSG00000255595, ENSG00000286386, AC055717.2, PIWIL1, STX2, RAN, ENSG00000279993, ENSG00000256810, ENSG00000280217, ENSG00000280319, AC073578.2, SFSWAP, ULK1,
PUS1, ENSG00000255992, EP400, AC137590.2, EP400P1, AC138466.1, LINC02361, AC148477.4, FBRSL1, ENSG00000256108, ZNF84, ZNF84-DT, ZNF140, ZNF891, ZNF10, ENSG00000256825, ENSG00000238132, ZMYM5, AL355001.2, ZMYM2, GJB6, CRYL1, ENSG00000279135, XPO4, RPSAP54,
LOC101928764, MIPEPP3, ZDHHC20, FGF9, ENSG00000289860, LINC00327, MIPEP, PCOTH, MIR2276, SPATA13, ENSG00000277040, PARP4, AL391560.2, CPAP, ENSG00000276958, MTMR6, NUP58, AL590787.1, ATP8A2, SHISA2, CDK8, RASL11A, ENSG00000229609, GTF3A, GSX1,
PDX1, LINC00543, CDX2, FLT3, PAN3, ENSG00000261485, SLC46A3, MTUS2, SLC7A1, ENSG00000122043, LINC00365, KATNAL1, LINC00426, ENSG00000289302, ENSG00000225039, UBE2L5, B3GLCT, N4BP2L1, PDS5B, KL, LINC02343, DCLK1, CCDC169, CCDC169-SOHLH2, SMAD9,
ALG5, EXOSC8, FREM2, RN7SKP2, ENSG00000288542, FOXO1, SLC25A15, SUGT1P3, ENSG00000229473, KBTBD6, KBTBD6-DT, RGCC, MIR5006, VWA8, VWA8-AS1, DGKH, AKAP11, ENOX1, AL162713.2, AL512506.1, SMIM2-AS1, ENSG00000230731, TSC22D1, LINC00330, NUFIP1,
GPALPP1, AL359706.1, TPT1, ENSG00000170919, SLC25A30, ENSG00000251015, LCP1, LRCH1, ESD, SUCLA2-AS1, ITM2B, PHF11, RCBTB1, EBPL, TRIM13, ENSG00000186047, ENSG00000233672, GUCY1B2, FAM124A, WDFY2, DHRS12, ENSG00000231856, THSD1, VPS36, CKAP2,
CKAP2-DT, ENSG00000290856, SUGT1, SUGT1-DT, DIAPH3, TARDBPP2, TDRD3, ENSG00000206854, DACH1, DIS3, PIBF1, ENSG00000279754, LOC100288208, ENSG00000226240, TBC1D4, UCHL3, ENSG00000261553, LMO7, LMO7-AS1, KCTD12, AC000403.1, MYCBP2, LOC127898562, SLAIN1, MIR3665,
ENSG00000225579, POU4F1, NDFIP2, NDFIP2-AS1, AL158064.1, SPRY2, MIR4500HG, ENSG00000289878, TGDS, ABCC4, DZIP1, DNAJC3, DNAJC3-DT, UGGT2, HS6ST3, MBNL2, RAP2A, AL442067.3, IPO5, FARP1, STK24, ENSG00000224418, SLC15A1, DOCK9, MIR623,
ENSG00000280734, AL137139.2, AL355338.1, PCCA, ENSG00000274605, GGACT, FGF14, TPP2, BIVM, BIVM-ERCC5, LINC00460, EFNB2, TNFSF13B, ENSG00000236053, ENSG00000229792, IRS2, ENSG00000289010, RAB20, ANKRD10, AL442128.2, TUBGCP3, ATP11A, ENSG00000274922, F7, F10,
PCID2, CUL4A, LAMP1, GRTP1, DCUN1D2, SLC9D1, TMEM255B, ENSG00000260910, UPF3A, CHAMP1, OR11K2P, ENSG00000290702, OR11G2, PARP2, AL355075.4, RPPH1, PIP4P1, PNP, EGILA, RNASE1, RNASE3, METTL17, NDRG2, AL161668.4, TMEM253,
ZNF219, HNRNPC, RPGRIP1, TOX4, RAB2B, TRAV14DV4, TRAV8-6, TRAV31, ENSG00000259068, TRDV2, TRAJ31, TRAJ7, ENSG00000259003, ENSG00000259054, OXA1L, OXA1L-DT, RBM23, ENSG00000237054, HAUS4, MIR4707, AJUBA, ENSG00000258457, ENSG00000259132, ENSG00000280129, C14orf119,
CEBPE, PPP1R3E, SLC22A17, NGDN, ENSG00000273618, THTPA, JPH4, ENSG00000258887, DHRS4L2, DHRS4L1, CARMIL3, PCK2, RNF31, PSME2, ENSG00000259529, GMPR2, NEDD8, NEDD8-MDP1, LOC124903413, KHNYN, CBLN3, CTSG, ENSG00000258657, STXBP6, PRKD1,
ENSG00000287142, SCFD1, COCH, AP4S1, STRN3, ENSG00000258474, RNU6-7, AL161665.2, AL136298.1, NPAS3, EGLN3, SPTSSA, SNX6, CFL2, BAZ1A-AS1, BAZ1A, ENSG00000151327, PSMA6, RALGAPA1, AL133304.3, LINC00609, SFTA3, NKX2-1, ENSG00000253563, ENSG00000257520,
NKX2-8, SLC25A21, SLC25A21-AS1, MIPOL1, ENSG00000289903, SSTR1, ENSG00000286123, ENSG00000258636, ENSG00000289436, AL161752.1, RPL36AL, KLHDC1, KLHDC2, NEMF, RN7SL3, RN7SL2, AL627171.1, ENSG00000282885, ARF6, RNU6-189P, RN7SKP193, VCPKMT, CDKL1, AL359397.1, PYGL,
TMX1, ENSG00000258537, GNG2, PTGER2, ENSG00000289424, ENSG00000258503, DDHD1, DDHD1-DT, AL365295.1, AL365295.2, LINC02331, CDKN3, CNIH1, GCH1, DLGAP5, ENSG00000258469, RPL7AP4, KTN1, KTN1-AS1, PELI2, AL138995.1, ENSG00000258592, ARMH4, TOMM20L, ENSG00000258658,
DACT1, DAAM1, GPR135, CCDC175, DHRS7, AL049874.3, SIX1, SIX4, MNAT1, CDC50B, PRKCH, PRKCH-AS1, SNAPC1, KCNH5, SYNE2, ESR2, AL161756.1, AKAP5, HSPA2, PPP1R36, ENSG00000289290, ENSG00000288779, GPX2, RAB15, MAX-AS1,
AL355076.2, MIR4708, ENSG00000224861, ENSG00000289208, PLEK2, MIR5694, TMEM229B, PIGH, ZFYVE26, RAD51B, AL133313.1, ZFP36L1, ENSG00000289626, ACTN1-DT, GALNT16, AL359317.1, AL133445.3, SRSF5, SLC8A3, ENSG00000259033, MED6, ENSG00000258689, MAP3K9, MAP3K9-DT, ENSG00000275630,
AC004817.2, SNORD56B, RGS6, DPF3, DCAF4, ENSG00000258813, RIOX1, ENSG00000258524, ACOT6, RNU6-240P, PNMA1, MIR4505, MIDEAS, SYNDIG1L, LTBP2, DLST, RPS6KL1, PGF, MLH3, AF111167.1, ENSG00000289340, ENSG00000258740, FOS, JDP2, BATF,
TGFB3, IFT43, GPATCH2L, AC016526.4, AC016526.2, LINC02288, POMT2, GSTZ1, AHSA1, VIPAS39, SPTLC2, ALKBH1, SLIRP, AC009396.1, ENSG00000258829, NRXN3, GTF2A1, GTF2A1-AS1, SEL1L, KCNK10, SPATA7, PTPN21, ZC3H14, EML5, EFCAB11,
ENSG00000259053, ENSG00000275198, AL512791.1, TTC7B, RPS6KA5, RNU7-30P, AL135818.1, CCDC88C, CCDC88C-DT, PPP4R3A, TC2N, FBLN5, TRIP11, ATXN3, CPSF2, NDUFB1, LGMN, GOLGA5, LINC02833, ITPK1, ENSG00000258595, LYSET, MOAP1, ENSG00000259066, BTBD7,
UNC79, COX8C, AL132642.1, OTUB2, DDX24, IFI27L1, SERPINA1, ENSG00000289541, SERPINA9, DICER1, DICER1-AS1, SYNE3, BDKRB1, ATG2B, GSKIP, PAPOLA, ENSG00000260806, LINC01550, CCDC85C, EML1, RNU1-47P, DEGS2, YY1, AL157871.5, WARS1,
WDR25, RN7SKP92, BEGAIN, DLK1, LINC02285, LOC124903386, ENSG00000259023, DIO3OS, DIO3, MIR1247, DYNC1H1, MOK, LINC02323, TRAF3, EXOC3L4, ENSG00000288610, LINC00605, EIF5, ENSG00000291313, TRMT61A, ENSG00000260285, BAG5, COA8, ENSG00000256500, KLC1,
ZFYVE21, XRCC3, PPP1R13B, PPP1R13B-DT, ATP5MJ, KIF26A, ENSG00000258748, ENSG00000289840, ZBTB42, CEP170B, PLD4, AHNAK2, CDCA4, JAG2, NUDT14, ENSG00000257622, PACS2, BRF1, CRIP2, ENSG00000254279, IGHV4-4, IGHVIII-5-1, IGHV3-15, IGHV3-22, IGHVIII-26-1,
IGHV4-30-2, IGHV4-34, IGHV4-55, IGHV3-72, IGHV3-73, IGHV4-80, IGHV7-81, ENSG00000276141, ENSG00000290399, NIPA1, CYFIP1, TUBGCP5, SNRPN, ENSG00000214265, SNURF, ENSG00000248334, GOLGA8M, APBA2, AC127522.1, NSMCE3, ENTREP2, LCIIAR, TJP1, WHAMMP4, ENSG00000289083,
ENSG00000289397, ARHGAP11B-DT, ARHGAP11B, FAN1, RNU6-466P, MTMR10, ENSG00000259720, LINC02352, KLF13, OTUD7A, CHRNA7, ARHGAP11A, ENSG00000262728, ARHGAP11A-SCG5, LOC105370759, KATNBL1, EMC4, NOP10, NUTM1, LPCAT4, GOLGA8A, GOLGA8B, MEIS2, AC078909.1, RASGRP1,
THBS1, GPR176, GPR176-DT, EIF2AK4, ENSG00000137843, PAK6-AS1, ANKRD63, INAFM2, CCDC9B, PHGR1, DISP2, ENSG00000289148, KNSTRN, BAHD1, KNL1, DNAJC17, ZFYVE19, PPP1R14D, RHOV, ENSG00000274798, OIP5-AS1, RTF1, ITPKA, LTK, LOC105370791,
MGA, SPTBN5, VPS39, ENSG00000261002, ZNF106, STARD9, CDAN1, UBR1, TMEM62, CCNDBP1, AC068724.1, LOC124903478, TGM5, TP53BP1, MAP1A, RNU6-554P, PDIA3, CATSPER2P1, ELL3, WDR76, B2M, PATL2, TRIM69, SORD2P, SORD
